microRNA set: death receptor binding (GO:0005123)
Species: Rattus norvegicus
Database: miEAA, GO Annotations indirect mature

microRNAs (2):
- rno-let-7i-5p
- rno-miR-21-5p
